mitotic spindle midzone
Macaca mulatta, Gene Ontology annotations

The area in the center of the anaphase spindle consisting of microtubules, microtubule bundling factors and kinesin motors where the spindle microtubules from opposite poles overlap in an antiparallel manner.

Identifier: GO:1990023
Parent terms: is a spindle midzone; part of mitotic spindle
Aspect: cellular component
Evidence codes: IBA biological aspect of ancestor; IDA direct assay; IEA electronic annotation

Genes annotated directly (5):
- KIF18A (kinesin family member 18A): is active in, IBA | located in, IEA
- TTC28 (tetratricopeptide repeat domain 28): located in, IDA PMID:23036704
- EML1 (EMAP like 1): colocalizes with, IEA
- KIF18B (kinesin family member 18B): is active in, IBA
- PRC1 (protein regulator of cytokinesis 1): is active in, IBA

Genes annotated directly: located in, IEA (8):
HNRNPU AURKB CTTN RCC2 NUMA1 KIF20B CENPE MAP9
